Organism: Mus musculus
Source: Enrichr library KOMP2 Mouse Phenotypes 2022
Set type: genes associated with a phenotype
Resource: https://www.mousephenotype.org/

Genes (9):
Btbd3, Cfap161, Fgf14, Hnf4a, Lamtor4, Pdia6, Rhobtb1, Stk26, Wdhd1

Gene list: Enlarged Thyroid Gland (MP:0005355)
